positive regulation of protein catabolic process (GO:0045732)
Caenorhabditis elegans, WormEnrichr library GO Biological Process GeneRIF

Set type: genes linked to the term through PubMed papers that mention both

Genes (20):
dapk-1, mig-5, sydn-1, unc-18, lgl-1, daf-16, dsh-2, unc-8, pros-1, sma-6, pmk-3, blmp-1, pinn-1, skn-1, unc-13, dre-1, let-99, sma-10, fpn-1.1, tom-1
